Organism: Candida albicans SC5314
Source: Candida Genome Database phenotype annotations

Genes whose perturbation gives this phenotype (2):
- SSK2 (mitogen-activated protein kinase kinase kinase): null, homozygous diploid, classical genetics PMID:17804815
- HOG1 (mitogen-activated protein kinase): null, homozygous diploid, classical genetics PMID:17804815; null, homozygous diploid, classical genetics PMID:15229284

Phenotype: resistance to chemicals: decreased (staurosporine)
Parent terms: is a resistance to chemicals: decreased
